interleukin-6-mediated signaling pathway (GO:0070102)
Homo sapiens, miEAA, GO Annotations indirect mature

microRNAs (415):
hsa-miR-26a-2-3p, hsa-miR-590-3p, hsa-miR-362-3p, hsa-miR-4328, hsa-miR-488-5p, hsa-miR-146a-5p, hsa-miR-544a, hsa-miR-5688, hsa-miR-676-3p, hsa-let-7g-5p, hsa-miR-146b-5p, hsa-miR-4799-5p, hsa-miR-3666, hsa-miR-200a-3p, hsa-miR-3908, hsa-miR-8485, hsa-miR-3159, hsa-miR-144-3p, hsa-miR-548b-5p, hsa-miR-548am-3p, hsa-miR-4684-5p, hsa-miR-4783-5p, hsa-miR-512-3p, hsa-miR-3118, hsa-miR-1181,
hsa-miR-670-3p, hsa-miR-27b-3p, hsa-miR-4635, hsa-miR-331-5p, hsa-miR-5680, hsa-miR-548ah-3p, hsa-miR-548aj-3p, hsa-miR-513a-5p, hsa-miR-877-3p, hsa-miR-483-3p, hsa-miR-515-5p, hsa-miR-6727-3p, hsa-miR-6090, hsa-miR-8052, hsa-miR-2052, hsa-miR-6074, hsa-miR-142-3p, hsa-miR-495-3p, hsa-miR-548j-5p, hsa-miR-4691-5p, hsa-miR-3199, hsa-miR-190a-5p, hsa-miR-548aq-3p, hsa-miR-101-3p, hsa-miR-10a-3p,
hsa-miR-199a-5p, hsa-miR-4458, hsa-miR-4501, hsa-miR-1255b-5p, hsa-miR-199a-3p, hsa-miR-6792-3p, hsa-miR-4695-3p, hsa-miR-4793-5p, hsa-miR-548aq-5p, hsa-miR-509-3-5p, hsa-miR-568, hsa-miR-5581-3p, hsa-miR-8054, hsa-miR-7852-3p, hsa-miR-519c-3p, hsa-miR-135a-5p, hsa-miR-4272, hsa-miR-8076, hsa-miR-224-5p, hsa-miR-126-5p, hsa-miR-874-3p, hsa-miR-580-3p, hsa-miR-548ab, hsa-miR-892a, hsa-miR-1255a,
hsa-miR-548aw, hsa-miR-548au-5p, hsa-miR-1307-3p, hsa-miR-4638-5p, hsa-let-7e-5p, hsa-miR-3692-5p, hsa-miR-548c-3p, hsa-miR-548l, hsa-miR-1292-3p, hsa-miR-26a-5p, hsa-miR-16-5p, hsa-miR-4722-3p, hsa-miR-4711-3p, hsa-miR-548at-3p, hsa-miR-618, hsa-miR-29b-1-5p, hsa-miR-1303, hsa-miR-511-3p, hsa-miR-125a-3p, hsa-miR-93-3p, hsa-miR-106b-5p, hsa-miR-371b-3p, hsa-miR-1260b, hsa-miR-4678, hsa-miR-7158-5p,
hsa-miR-4789-5p, hsa-miR-3924, hsa-miR-219a-1-3p, hsa-miR-6820-3p, hsa-miR-6871-3p, hsa-miR-627-5p, hsa-miR-1247-3p, hsa-miR-424-3p, hsa-miR-373-5p, hsa-miR-92b-3p, hsa-miR-5692a, hsa-miR-582-3p, hsa-miR-329-3p, hsa-miR-6507-3p, hsa-miR-548ad-5p, hsa-miR-548o-5p, hsa-miR-548bb-5p, hsa-miR-3916, hsa-miR-4685-5p, hsa-miR-6837-5p, hsa-miR-138-5p, hsa-miR-182-5p, hsa-miR-106a-5p, hsa-miR-302c-3p, hsa-miR-6789-3p,
hsa-miR-30d-5p, hsa-miR-6872-3p, hsa-miR-6507-5p, hsa-miR-376b-5p, hsa-miR-4441, hsa-miR-4284, hsa-miR-1234-3p, hsa-miR-3941, hsa-miR-507, hsa-miR-375-3p, hsa-miR-155-5p, hsa-miR-107, hsa-miR-2276-5p, hsa-miR-181a-5p, hsa-miR-6844, hsa-miR-509-3p, hsa-miR-548n, hsa-miR-548ay-5p, hsa-miR-1288-5p, hsa-miR-4529-5p, hsa-miR-519e-5p, hsa-miR-33a-5p, hsa-miR-922, hsa-miR-520f-3p, hsa-miR-17-5p,
hsa-miR-27a-3p, hsa-miR-34a-3p, hsa-miR-323a-3p, hsa-miR-519d-5p, hsa-miR-186-5p, hsa-miR-218-1-3p, hsa-miR-6790-3p, hsa-miR-4686, hsa-miR-21-3p, hsa-miR-4252, hsa-miR-4778-5p, hsa-miR-3619-3p, hsa-miR-5585-3p, hsa-miR-130b-3p, hsa-miR-4753-3p, hsa-miR-93-5p, hsa-miR-454-3p, hsa-miR-215-5p, hsa-miR-744-5p, hsa-miR-4768-5p, hsa-miR-548x-5p, hsa-miR-4500, hsa-miR-933, hsa-miR-20b-5p, hsa-miR-3125,
hsa-miR-6821-3p, hsa-miR-4669, hsa-miR-4295, hsa-miR-548i, hsa-miR-128-3p, hsa-miR-548az-5p, hsa-miR-4778-3p, hsa-miR-6833-3p, hsa-miR-3164, hsa-miR-34a-5p, hsa-miR-6731-3p, hsa-miR-520c-3p, hsa-miR-7113-5p, hsa-miR-5582-3p, hsa-miR-3177-5p, hsa-miR-6744-5p, hsa-miR-339-5p, hsa-miR-548a-5p, hsa-miR-6071, hsa-miR-5589-3p, hsa-miR-548am-5p, hsa-miR-30c-5p, hsa-miR-548d-5p, hsa-let-7c-5p, hsa-miR-619-5p,
hsa-miR-4516, hsa-miR-451a, hsa-miR-1-3p, hsa-miR-548h-5p, hsa-miR-548p, hsa-miR-6867-5p, hsa-miR-6882-3p, hsa-let-7c-3p, hsa-miR-4473, hsa-miR-6509-5p, hsa-miR-365a-3p, hsa-miR-4782-5p, hsa-miR-223-3p, hsa-miR-6760-5p, hsa-miR-449b-3p, hsa-miR-6073, hsa-miR-631, hsa-miR-4438, hsa-miR-1468-3p, hsa-miR-6890-3p, hsa-miR-548aj-5p, hsa-miR-559, hsa-miR-190b-5p, hsa-miR-5587-3p, hsa-miR-205-5p,
hsa-miR-8056, hsa-miR-4650-3p, hsa-miR-506-3p, hsa-miR-6807-5p, hsa-miR-4729, hsa-miR-30e-5p, hsa-miR-421, hsa-miR-548au-3p, hsa-miR-548as-3p, hsa-miR-1184, hsa-miR-7113-3p, hsa-miR-4703-5p, hsa-miR-125b-5p, hsa-miR-888-5p, hsa-miR-6715b-3p, hsa-miR-3911, hsa-miR-548t-5p, hsa-miR-145-5p, hsa-miR-149-5p, hsa-miR-548ar-5p, hsa-miR-6809-3p, hsa-miR-4528, hsa-miR-4639-5p, hsa-miR-301a-3p, hsa-miR-4720-3p,
hsa-miR-3137, hsa-miR-6875-3p, hsa-let-7a-5p, hsa-miR-653-5p, hsa-miR-92a-3p, hsa-miR-6504-3p, hsa-miR-526b-3p, hsa-miR-367-3p, hsa-let-7d-5p, hsa-miR-548f-5p, hsa-miR-5681a, hsa-miR-424-5p, hsa-miR-19a-3p, hsa-miR-15b-5p, hsa-miR-124-3p, hsa-miR-877-5p, hsa-miR-557, hsa-miR-7151-3p, hsa-miR-3661, hsa-miR-340-5p, hsa-miR-1178-3p, hsa-miR-302a-5p, hsa-miR-6840-3p, hsa-miR-6747-3p, hsa-miR-450b-5p,
hsa-miR-30a-5p, hsa-miR-125a-5p, hsa-miR-496, hsa-miR-335-5p, hsa-miR-548ak, hsa-miR-371b-5p, hsa-miR-4326, hsa-let-7i-5p, hsa-miR-548y, hsa-miR-452-5p, hsa-miR-373-3p, hsa-miR-154-5p, hsa-miR-8062, hsa-miR-195-5p, hsa-miR-2355-3p, hsa-miR-5011-5p, hsa-miR-1304-3p, hsa-miR-136-5p, hsa-miR-548g-5p, hsa-miR-551b-5p, hsa-miR-6741-3p, hsa-miR-574-5p, hsa-miR-5706, hsa-miR-138-2-3p, hsa-miR-20a-5p,
hsa-miR-449a, hsa-miR-630, hsa-let-7b-5p, hsa-miR-193a-5p, hsa-miR-410-5p, hsa-miR-31-5p, hsa-miR-7156-3p, hsa-miR-6892-3p, hsa-miR-134-5p, hsa-miR-141-3p, hsa-miR-20b-3p, hsa-miR-5701, hsa-miR-21-5p, hsa-miR-34c-5p, hsa-miR-4766-3p, hsa-miR-548x-3p, hsa-miR-548j-3p, hsa-miR-1277-5p, hsa-miR-449b-5p, hsa-miR-4795-3p, hsa-miR-296-3p, hsa-miR-365a-5p, hsa-miR-1915-3p, hsa-miR-203a-3p, hsa-miR-548w,
hsa-miR-548k, hsa-miR-548av-5p, hsa-miR-509-5p, hsa-miR-9-5p, hsa-miR-548ap-5p, hsa-miR-6859-5p, hsa-miR-1537-3p, hsa-miR-363-3p, hsa-miR-3680-3p, hsa-miR-376c-5p, hsa-miR-3121-3p, hsa-miR-642a-5p, hsa-miR-124-5p, hsa-miR-30b-5p, hsa-miR-337-3p, hsa-miR-548c-5p, hsa-miR-4668-5p, hsa-miR-4738-3p, hsa-miR-18a-5p, hsa-miR-98-5p, hsa-miR-6749-3p, hsa-miR-6764-5p, hsa-miR-616-3p, hsa-miR-192-5p, hsa-miR-4726-3p,
hsa-miR-335-3p, hsa-miR-15a-5p, hsa-miR-23b-3p, hsa-miR-6818-5p, hsa-miR-144-5p, hsa-miR-500b-3p, hsa-miR-4330, hsa-miR-216a-5p, hsa-miR-29b-3p, hsa-miR-148a-3p, hsa-miR-5695, hsa-miR-4270, hsa-miR-6891-3p, hsa-miR-519d-3p, hsa-miR-4804-3p, hsa-miR-3691-5p, hsa-miR-365b-5p, hsa-miR-1226-3p, hsa-miR-4418, hsa-miR-19b-3p, hsa-miR-574-3p, hsa-miR-519b-3p, hsa-miR-223-5p, hsa-miR-4752, hsa-miR-202-3p,
hsa-miR-130a-3p, hsa-miR-4469, hsa-miR-6715a-3p, hsa-let-7f-5p, hsa-miR-519a-3p, hsa-miR-603, hsa-miR-548ay-3p, hsa-miR-516b-5p, hsa-miR-6754-5p, hsa-miR-33b-5p, hsa-miR-23a-3p, hsa-miR-4661-5p, hsa-miR-569, hsa-miR-510-3p, hsa-miR-221-5p, hsa-miR-548ae-5p, hsa-miR-190a-3p, hsa-miR-301b-3p, hsa-miR-32-5p, hsa-miR-548as-5p, hsa-miR-204-5p, hsa-miR-616-5p, hsa-miR-5197-5p, hsa-miR-7110-3p, hsa-miR-570-3p,
hsa-miR-451b, hsa-miR-26b-5p, hsa-miR-183-5p, hsa-miR-6845-3p, hsa-miR-615-3p, hsa-miR-6878-5p, hsa-miR-6762-3p, hsa-miR-1277-3p, hsa-miR-25-3p, hsa-miR-924, hsa-miR-34b-3p, hsa-miR-548ae-3p, hsa-miR-6072, hsa-miR-3942-5p, hsa-miR-3657
